COG complex
Arabidopsis thaliana, Gene Ontology annotations

A multisubunit tethering complex of the CATCHR family (complexes associated with tethering containing helical rods) that has a role in tethering vesicles to the Golgi prior to fusion. Composed of 8 subunits COG1-8.

Identifier: GO:0017119
Synonyms: conserved oligomeric Golgi complex; Golgi transport complex
Parent terms: is a vesicle tethering complex; part of Golgi apparatus
Aspect: cellular component
Evidence codes: IBA biological aspect of ancestor; IDA direct assay; IEA electronic annotation; IPI physical interaction

Genes annotated directly (16):
- VSR6 (VACUOLAR SORTING RECEPTOR 6): part of, IPI with NCBI_gi:3172538 PMID:10888666; IBA; IEA
- AT1G67930 (Golgi transport complex protein-like protein): part of, IEA; IBA
- ZF14 (MATE efflux family protein): part of, IDA PMID:22150160
- AT4G24840 (oligomeric golgi complex subunit-like protein): part of, IBA
- VSR2 (VACUOLAR SORTING RECEPTOR 2): part of, IPI with NCBI_gi:3172538 PMID:10888666; IBA; IEA
- AT5G16300 (Vps51/Vps67 family (components of vesicular transport) protein): part of, IEA
- VSR1 (vacuolar sorting receptor homolog 1): part of, IPI with NCBI_gi:3172538 PMID:10888666; IBA; IEA
- VSR5 (VACUOLAR SORTING RECEPTOR 5): part of, IPI with NCBI_gi:3172538 PMID:10888666; IBA; IEA
- AT5G11980 (conserved oligomeric Golgi complex component-related / COG complex component-like protein): part of, IPI with AT1G31780, AT1G67930, AT1G73430, AT5G16300 PMID:27448097; IEA; IBA
- AT4G01395 (conserved oligomeric Golgi complex subunit 4): part of, IBA
- VSR3 (vacuolar sorting receptor 3): part of, IPI with NCBI_gi:3172538 PMID:10888666; IBA; IEA
- AT1G73430 (sec34-like family protein): part of, IPI with AT1G67930, AT1G67930, AT4G01395, AT4G24840 PMID:27448097; IBA
- EYE (conserved oligomeric Golgi complex component-related / COG complex component-like protein): part of, IEA; IBA
- AT1G31780 (oligomeric golgi complex subunit): part of, IEA; IBA
- VSR7 (VACUOLAR SORTING RECEPTOR 7): part of, IPI with NCBI_gi:3172538 PMID:10888666; IBA; IEA
- VSR4 (vacuolar sorting receptor 4): part of, IPI with NCBI_gi:3172538 PMID:10888666; IBA; IEA
